# pteridine biosynthetic process (GO:0006728)

Organism: Danio rerio
Source: FishEnrichr library GO Biological Process GeneRIF Predicted zscore
Set type: genes predicted for the term from their co-expression with genes already linked to it

Genes (71):
- agt (angiotensinogen)
- aldh1l1 (aldehyde dehydrogenase 1 family, member L1)
- aldh7a1 (aldehyde dehydrogenase 7 family, member A1)
- angptl3 (angiopoietin like 3)
- apoa4b.1 (apolipoprotein A4 b, tandem duplicate 1)
- apoba (apolipoprotein Ba)
- cat (catalase)
- cdo1 (cysteine dioxygenase, type I)
- cldn15lb (claudin 15-like b)
- csad (cysteine sulfinic acid decarboxylase)
- cxadr (CXADR cell adhesion molecule)
- cyp1a (cytochrome P450, family 1, subfamily A)
- cyp27b1 (cytochrome P450 family 27 subfamily B member 1)
- cyp3a65 (cytochrome P450, family 3, subfamily A, polypeptide 65)
- dio1 (iodothyronine deiodinase 1)
- dio2 (iodothyronine deiodinase 2)
- eepd1 (endonuclease/exonuclease/phosphatase family domain containing 1)
- elovl2 (ELOVL fatty acid elongase 2)
- esr2a (estrogen receptor 2a)
- esr2b (estrogen receptor 2b)
- ezra (ezrin a)
- f10 (coagulation factor X)
- fabp1b.1 (fatty acid binding protein 1b, tandem duplicate 1)
- fabp2 (fatty acid binding protein 2, intestinal)
- fgf19 (fibroblast growth factor 19)
- fn1b (fibronectin 1b)
- foxa2 (forkhead box A2)
- foxa3 (forkhead box A3)
- furina (furin, paired basic amino acid cleaving enzyme a)
- gamt (guanidinoacetate N-methyltransferase)
- gapdh (glyceraldehyde-3-phosphate dehydrogenase)
- gata6 (GATA binding protein 6)
- gcgra (glucagon receptor a)
- ghrb (growth hormone receptor b)
- gpx4a (glutathione peroxidase 4a)
- hamp (hepcidin antimicrobial peptide)
- hnf1ba (HNF1 homeobox Ba)
- hsd17b4 (hydroxysteroid 17-beta dehydrogenase 4)
- igf1 (insulin like growth factor 1)
- igfbp1a (insulin like growth factor binding protein 1a)
- igfbp2a (insulin like growth factor binding protein 2a)
- ihha (Indian hedgehog signaling molecule a)
- kcng4b (potassium voltage-gated channel modifier subfamily G member 4b)
- leg1.1 (liver-enriched gene 1, tandem duplicate 1)
- leg1.2 (liver-enriched gene 1, tandem duplicate 2)
- lnx2b (ligand of numb-protein X 2b)
- lrp5 (low density lipoprotein receptor-related protein 5)
- met (MET proto-oncogene, receptor tyrosine kinase)
- mttp (microsomal triglyceride transfer protein)
- myo1b (myosin IB)
- npc1 (Niemann-Pick disease, type C1)
- nr5a2 (nuclear receptor subfamily 5, group A, member 2)
- onecutl (one cut domain, family member, like)
- osbpl2b (oxysterol binding protein-like 2b)
- paics (phosphoribosylaminoimidazole carboxylase, phosphoribosylaminoimidazole succinocarboxamide synthetase)
- pgrmc1 (progesterone receptor membrane component 1)
- pllp (plasmolipin)
- plxnb2a.1 (plexin b2a, tandem duplicate 1)
- rbp4 (retinol binding protein 4, plasma)
- sdc2 (syndecan 2)
- shbg (sex hormone-binding globulin)
- slc16a1b (solute carrier family 16 member 1b)
- slc16a7 (solute carrier family 16 member 7)
- slc26a2 (solute carrier family 26 member 2)
- slc31a1 (solute carrier family 31 member 1)
- slco1d1 (solute carrier organic anion transporter family, member 1D1)
- sod1 (superoxide dismutase 1, soluble)
- tfa (transferrin-a)
- tfr2 (transferrin receptor 2)
- tm4sf4 (transmembrane 4 L six family member 4)
- tm4sf5 (transmembrane 4 L six family member 5)
